Organism: Homo sapiens
Source: Enrichr library Rare Diseases AutoRIF ARCHS4 Predictions
Set type: genes associated with a disease
Resource: https://amp.pharm.mssm.edu/geneshot/

Genes (200):
ABCD1 ACAA1 ACADVL ACOX2 ACP2 ACSM5 ADH1A ADH1C ADH6 AFM AGXT ALDH4A1 AMBP ANGPTL3 ANXA11 AP1B1 APH1A APOA5 APOC1 APOC3 APOC4-APOC2 APOE APOH ARG1 ARHGEF10L
ARHGEF11 ASGR2 ASL ASS1 ATRN BCL3 C1QA C1QC C1S C2 C3 C4A C4BPA C6 C8A C8B C9 CCL15-CCL14 CEBPB CERS2 CES1 CFB CFH CFHR5 CHMP4B
CLDN23 CPB2 CREG1 CTSB CTSD CTSH CTSZ CYP27A1 CYP2C8 CYP2C9 CYP2E1 CYP4F12 DNM2 DPYS ENTPD5 EPHX1 ESRRA F11 F2 F7 F9 FABP1 FCGRT FGA FGB
FGG FGL1 FMO5 FTCD FURIN GAK GJB1 GLUD1 GLYCTK GRINA GRN H6PD HAO1 HEXB HGD HMGCS2 HNF4A HPN HPR HPX HSD17B6 IL13RA1 INF2 ISY1-RAB43 ITIH1
ITIH4 KHNYN KNG1 LAMP1 LASP1 LRP5 MAN2B1 MAPKAPK2 MAT1A MBL2 MGAT1 MGAT4B MINK1 MOGS MST1 MTND4P20 MVP MYH14 MYO1D MYO1E NAGLU NAT2 NECTIN2 NOP9 NR1H4
NR1I2 NUCB1 OGFR ORM1 ORM2 OSGIN1 OTC P4HB PAH PC PCK1 PCK2 PCYT2 PDXK PLCB3 PLEKHM2 PLG PLXNB2 POR PROC PRODH2 PSAP PXDC1 RAB20 RAB35
RAB5C RRBP1 RXRA SAA4 SDF4 SDS SEC16B SEC61A1 SELENOP SEPHS2 SERPINA1 SERPINA4 SERPINC1 SERPINF2 SLC15A3 SLC22A1 SLC25A47 SLC2A2 SLC39A14 SLC39A7 SLCO1B1 SLCO2B1 SPSB1 SQOR SQSTM1
SRC ST14 STEAP3 SUCLG2 SURF4 TDO2 TICAM1 TJP2 TMBIM1 TMEM127 TMEM176A TMEM51 TMEM63B TMT1A TNIP1 TNS3 TOM1 TPCN1 UGT1A4 UGT2B7 UPF1 VTN WDR81 ZC3H12A ZDHHC5

Gene set: Klatskin tumor
